PROPANTHELINE BROMIDE
Homo sapiens, DGIdb

Targets (5):
- CHRM1 (cholinergic receptor muscarinic 1): inhibitor; ChEMBL
- APEX1 (apurinic/apyrimidinic endodeoxyribonuclease 1): DTC
- CHRM3 (cholinergic receptor muscarinic 3): inhibitor; ChEMBL
- CHRM2 (cholinergic receptor muscarinic 2): inhibitor; ChEMBL
- NFE2L2 (NFE2 like bZIP transcription factor 2): DTC
